GO term: lipoate synthase activity
Species: Sus scrofa
Database: Gene Ontology annotations
Description: Catalysis of the reaction: [[Fe-S] cluster scaffold protein carrying a second [4Fe-4S]2+ cluster] + N(6)-octanoyl-L-lysyl-[protein] + 2 oxidized [2Fe-2S]-[ferredoxin] + 2 S-adenosyl-L-methionine + 4 H+ = [[Fe-S] cluster scaffold protein] + N(6)-[(R)-dihydrolipoyl]-L-lysyl-[protein] + 4 Fe3+ + 2 hydrogen sulfide + 2 5'-deoxyadenosine + 2 L-methionine + 2 reduced [2Fe-2S]-[ferredoxin].
Identifier: GO:0016992
Synonyms: lipoic acid synthase
Parent terms: is a sulfurtransferase activity
Aspect: molecular function
Evidence codes: IBA biological aspect of ancestor; IEA electronic annotation

Genes annotated directly (1):
- LIAS (lipoic acid synthetase): enables, IEA; IBA
